Disease: split hand-foot malformation 6
Species: Mus musculus
Database: Alliance of Genome Resources disease annotations
Description: A split-hand/foot malformation that has material basis in homozygous mutation in the WNT10B gene on chromosome 12q13.
Identifier: DOID:0090026
Synonyms: Ectrodactyly, Autosomal Recessive; SHFM6
Parent terms: is a autosomal recessive disease; is a split hand-foot malformation
Evidence codes: IEA electronic annotation

Associated genes (1):
- Wnt10b (WNT family member 10B): implicated via orthology, IEA based on WNT10B (Hsa)
